Organism: Mus musculus
Source: miEAA, GO Annotations indirect mature

microRNAs (53):
mmu-miR-105, mmu-miR-1194, mmu-miR-129-1-3p, mmu-miR-129-2-3p, mmu-miR-141-3p, mmu-miR-149-5p, mmu-miR-150-5p, mmu-miR-1896, mmu-miR-1933-3p, mmu-miR-193b-3p, mmu-miR-19b-3p, mmu-miR-200a-3p, mmu-miR-221-3p, mmu-miR-222-3p, mmu-miR-24-3p, mmu-miR-290a-5p, mmu-miR-291a-3p, mmu-miR-291a-5p, mmu-miR-291b-5p, mmu-miR-292a-5p, mmu-miR-294-3p, mmu-miR-295-3p, mmu-miR-297a-5p, mmu-miR-302a-3p, mmu-miR-302b-3p,
mmu-miR-302d-3p, mmu-miR-3057-3p, mmu-miR-3064-5p, mmu-miR-3085-3p, mmu-miR-3087-3p, mmu-miR-30a-5p, mmu-miR-30b-5p, mmu-miR-30c-5p, mmu-miR-30d-5p, mmu-miR-30e-5p, mmu-miR-3106-5p, mmu-miR-3110-5p, mmu-miR-346-5p, mmu-miR-3470b, mmu-miR-3471, mmu-miR-34b-5p, mmu-miR-384-5p, mmu-miR-434-3p, mmu-miR-5101, mmu-miR-5125, mmu-miR-5127, mmu-miR-546, mmu-miR-653-5p, mmu-miR-713, mmu-miR-741-3p,
mmu-miR-7a-5p, mmu-miR-7b-5p, mmu-miR-9-5p

microRNA set: mast cell degranulation (GO:0043303)
